Kinase: RPS6KA2 (ribosomal protein S6 kinase A2)
Species: Homo sapiens
Database: KEA3, Cheng.KSIN library
Content: kinase-substrate interactions compiled by Cheng and colleagues

Substrates (52):
ASAP2, ASAP3, BCL3, CAMKK1, CITED1, CREB1, CRK, CSDC2, CSK, CSRP3, CTBP1, CTTN, DDX25, DDX4, EIF4ENIF1, ETS1, GABPA, HDAC3, KAT5, KCNIP3, MAPKAP1, MBNL3, MDM2, NAP1L1, NDUFA13,
NFATC4, PARK7, PAXBP1, PPP1R8, PPP2R5D, PSMC2, RAD23B, RBBP9, RELA, RNF4, RUVBL1, RUVBL2, S100A11, SAFB2, SMAD3, SMAD4, SOX2, SRXN1, TRIP10, TRIP4, UBE2V1, UBE2V2, VHL, XPO1, YWHAH,
ZFP36, ZYX
